Organism: Homo sapiens
Source: Enrichr library Rummagene transcription factors
Set type: gene sets mined from supplementary tables of open-access papers
Resource: https://rummagene.com/

Genes (571):
AATF, ABCB4, ACKR3, ACOX1, ACSL5, ACTG1, ACVR1C, ACVRL1, ADAM9, ADORA2A, AGT, AHR, AKT1, ALKBH5, AMOT, ANGPT2, ANXA2, ANXA2P2, ANXA5, APBB1, APEX1, APOE, APP, AR, ARNT,
ATE1, ATF3, ATF4, ATM, ATN1, ATP1A1, ATP7B, ATXN7, AZGP1, BACH1, BAG1, BAG6, BATF2, BCL10, BCL2L1, BCL2L12, BHLHA15, BIRC8, BMI1, BMP2, BMP6, BOP1, BRCA2, BRD2, BRD4,
BTK, C1QA, CAPNS1, CAV1, CBX2, CCL5, CCN1, CCN5, CCND1, CCNE1, CD24, CD28, CD40LG, CD44, CD99, CDC42, CDH1, CDH13, CDK1, CDK5, CDK9, CDKN1A, CDKN1B, CDKN2A, CEBPA,
CEBPB, CHADL, CHD5, CHI3L1, CHUK, CINP, CIP2A, CLDN1, CLDN2, CLDN7, CLOCK, CNGB3, COL18A1, COMMD3-BMI1, CREB1, CREM, CSF1, CSF2, CSNK2A1, CSNK2A3, CSRP3, CST5, CTBP1, CTNNB1, CUL7,
CXCL12, CXCR4, CYP51A1, DAB2, DAB2IP, DACH1, DBI, DDX17, DDX3X, DDX5, DICER1, DLC1, DNAJB4, DNAJB6, DOT1L, DPH1, DRD1, DRD2, DYRK1A, DYSF, E2F1, E2F5, ECM1, ECSIT, ECT2,
EDN1, EEF2K, EFEMP1, EFEMP2, EFNA1, EGF, EGFR, EGR1, EGR2, EIF2AK3, EIF3E, EIF3M, EIF4E, EIF4G2, EIF4H, ELK1, ENG, EOMES, EPAS1, EPCAM, EPHB1, EPN3, EPO, ERBB2, ERBB3,
ERBB4, ERBIN, ERG, ESR1, ESR2, ETS1, ETS2, F10, F2, F2R, F3, F7, FAF1, FAM3B, FANCC, FAS, FBN1, FBXW7, FGF1, FGF10, FGF18, FGF2, FGF4, FGF7, FGF8,
FGFR1, FGFR2, FGFR4, FLI1, FLOT1, FLT1, FMR1, FN1, FOLR1, FOS, FOSB, FOSL1, FOSL2, FOXA1, FOXD1, FOXD3, FOXM1, FOXO3, FOXO4, FREM1, FRMD6, FSTL3, FUBP1, FUT8, FZR1,
GAST, GATA1, GATA4, GCLC, GCLM, GDF15, GDNF, GFAP, GFI1, GLIS2, GNA15, GNB1, GNB2, GNRH1, GPI, GPS2, GTF2I, HAND2, HBEGF, HDAC1, HDAC6, HEXIM1, HEY1, HGF, HIC1,
HIF1A, HLTF, HMGA1, HNF1B, HNF4A, HNRNPAB, HNRNPD, HOXA9, HOXC8, HOXD10, HOXD3, HRAS, HSF1, HSF2, HTT, IFNB1, IFNG, IGF1, IGF1R, IGF2, IGFBP5, IKBKB, IL15, IL1B, IL2,
IL3, IL4, IL5, IL6, INHA, INHBB, INS, INSR, IPMK, IRAK4, ITGA5, ITGAV, ITGB1, ITGB8, JMJD6, JUN, JUNB, JUND, KCNIP3, KDM4A, KHDRBS1, KITLG, KLF17, KLF2, KLF7,
KLHL2, KLK4, KLKB1, KRAS, KRIT1, LARP1, LASP1, LBX1, LCAT, LGALS1, LGALS3, LIMA1, LIN28A, LMNB1, LRAT, LRP6, LY6E, LY6K, MAGED1, MAP2K1, MAP2K4, MAP2K5, MAP2K6, MAP3K1, MAPK1,
MAPK14, MAPK3, MAPK7, MAPK8, MAPK9, MAPT, MAX, MBD2, MBD3, MCL1, MCM7, MDM2, MDM4, MED15, MED28, MEF2C, MEF2D, MET, MFSD2A, MLH1, MMP2, MMP3, MPZ, MST1, MST1L,
MST1R, MTA2, MTBP, MTTP, MYBL2, MYCBP, MYCN, MYOC, MYOCD, N4BP1, NAB2, NANOG, NANOGP1, NANOGP8, NASP, NBN, NCOA3, NDUFA13, NELFB, NEUROG1, NF1, NFKB1, NFKBIA, NFYB, NGF,
NGFR, NKX6-1, NME1, NOTCH4, NR3C1, NR3C2, NREP, NRG1, NRG2, NUPR1, ODC1, OGA, OLA1, ONECUT1, ORC2, OSM, OSMR, PAXIP1, PCDH11X, PCDH11Y, PDCD4, PDE3A, PDK1, PDX1, PECAM1,
PFDN5, PFDN6, PGR, PIAS1, PIK3CA, PLAC8, PLAG1, PLAU, PLSCR1, PML, PNN, POLG, POMC, POR, PPARG, PPID, PPM1A, PPP1CA, PPP5C, PPRC1, PRDM1, PRKAG3, PRKAR2A, PRKCA, PRKCD,
PRKCE, PRKG1, PRL, PRNP, PROC, PRTN3, PSMB9, PTBP1, PTEN, PTH, PTK2, PTPN6, PTPRR, RAC2, RAD51C, RAF1, RALA, RAP1GAP, RASSF1, RASSF5, RB1, RB1CC1, RBCK1, RBL1, RBL2,
REL, RELA, RET, RGS2, RHO, RHOJ, RICTOR, RLIM, RND3, RNF187, ROCK1, ROCK2, ROR1, ROR2, RRP1B, RTN4, RUNX3, RUVBL1, S100A4, S100A8, S1PR2, S1PR3, SAFB, SAFB2, SAT1,
SATB1, SAV1, SCAP, SEMA7A, SERPINA3, SERPIND1, SERPINF1, SERTAD1, SETD2, SFN, SFTPA1, SFTPA2, SHC1, SHH, SIRT2, SKIL, SKP2, SMAD3, SMAD4, SMAD7, SMARCA4, SMURF2, SNAI1, SNAI2, SNW1,
SOD1, SP1, SP100, SP2, SP3, SPARC, SPDEF, SPHK1, SPP1, SPRY4, SPTAN1, SPTLC2, SQSTM1, SRC, SREBF2, SRF, SRSF3, ST8SIA1, STAT3, STAT4, STK11, STK3, STRAP, STUB1, SUZ12,
SYVN1, TAF4, TAL1, TBP, TBX2, TCOF1, TDO2, TEAD4, TERT, TFAP2A, TFAP2C, TFPI, TFRC, TGFA, TGFB1, TGFB1I1, TGFB2, TGFB3, TGFBR1, TGFBR2, THRA, THY1, TIAL1, TIAM1, TIMP1,
TLR4, TMPRSS4, TNF, TNFRSF8, TNFSF11, TP53, TP63, TP73, TPM1, TRA2B, TREM1, TRIM29, TRIM54, TRPC4AP, TSC2, TTN, TWIST1, TWIST2, TYMS, U2AF2, UCHL1, VBP1, VCAM1, VCAN, VEGFA,
VHL, VTN, WNT1, WT1, WWC1, WWTR1, XDH, XIAP, XPO1, YAP1, YBX1, YY1, ZBED6, ZBTB17, ZEB1, ZEB2, ZFYVE16, ZMIZ2, ZNF451, ZNF652, ZYX

Gene set: PMC8482521-mmc10.xlsx-Upstreme Regulators 12 Hr MLR-Unnamed 0 NR3C2
Study: PMC8482521
